# GOBP_ASTROCYTE_DEVELOPMENT

Organism: Homo sapiens
Source: MSigDB 2026.2.Hs, GO biological process

astrocyte development

Members (28):
CDK6, TTBK1, MAPT, ADORA2A, NR1D1, DLL1, LDLR, S100A9, AGER, IFNGR1, FPR2, TNF, C5AR1, MIR142, C1QA, APP, NF1, TNFRSF1A, CNTF, TREM2, EIF2B5, GRN, IFNG, LRP1, PSEN1,
MIR181B1, MIR181C, IL6

Exact source: GO:0014002
